Gene set: Ion channel transport
Species: Homo sapiens
Database: Harmonizome dataset Reactome Pathways 2014
Link: http://www.reactome.org/PathwayBrowser/#/R-HSA-983712
Set type: pathway

Genes (167):
ANO1, ANO10, ANO2, ANO3, ANO4, ANO5, ANO6, ANO7, ANO8, ANO9, ARHGEF9, ASIC1, ASIC2, ASIC3, ASIC4, ASIC5, ATP10A, ATP10B, ATP10D, ATP11A, ATP11B, ATP11C, ATP12A, ATP1A1, ATP1A2,
ATP1A3, ATP1A4, ATP1B1, ATP1B2, ATP1B3, ATP2A1, ATP2A2, ATP2A3, ATP2B1, ATP2B2, ATP2B3, ATP2B4, ATP2C1, ATP2C2, ATP4A, ATP4B, ATP7A, ATP7B, ATP8A1, ATP8A2, ATP8B1, ATP8B2, ATP8B3, ATP8B4, ATP9A,
ATP9B, BEST1, BEST2, BEST3, BEST4, BSND, CLCA1, CLCA2, CLCA3P, CLCA4, CLCN1, CLCN2, CLCN3, CLCN4, CLCN5, CLCN6, CLCN7, CLCNKA, CLCNKB, CLIC2, FKBP1B, FXYD1, FXYD2, FXYD3, FXYD4,
FXYD6, FXYD7, GABRA1, GABRA2, GABRA3, GABRA4, GABRA5, GABRA6, GABRB1, GABRB2, GABRB3, GABRG2, GABRG3, GABRQ, GABRR1, GABRR2, GABRR3, GLRA1, GLRA2, GLRA3, GLRA4, GLRB, HTR3A, HTR3B, HTR3C,
HTR3D, HTR3E, MCOLN1, MCOLN2, MCOLN3, NALCN, NEDD4L, OSTM1, PDZD11, PLN, RAF1, RPS27A, RYR1, RYR2, RYR3, SCNN1A, SCNN1B, SCNN1D, SCNN1G, SGK1, SGK2, SGK3, SLC17A3, SLC9B1, SLC9B2,
SLC9C1, SLC9C2, SRI, TPCN1, TPCN2, TRDN, TRPA1, TRPC1, TRPC3, TRPC4, TRPC4AP, TRPC5, TRPC6, TRPC7, TRPM1, TRPM2, TRPM3, TRPM4, TRPM5, TRPM6, TRPM7, TRPM8, TRPV1, TRPV2, TRPV3,
TRPV4, TRPV5, TRPV6, TSC22D3, TTYH1, TTYH2, TTYH3, UBA52, UBB, UBC, UNC79, UNC80, WNK1, WNK2, WNK3, WNK4, WWP1
